# HOXC5 (homeobox C5)

Organism: Homo sapiens
Source: ChEA3 tissue library, muscle
Content: genes co-expressed with the factor in samples of this tissue

Co-expressed genes (300):
HOXC6, HOXC4, HOXC8, HOXC9, CARD10, HOXC10, AC009336.19, HOXC11, RP11-834C11.12, PDAP1, EN1, SIX2, HOXA11, CDC37, TMEM108, TSLIG3A, EIF2B1, CHCHD2, GSK3A, TFDP1, METAP1D, WDR5, TMEM109, SLC2A4RG, AKT1S1,
CCM2, COPS7A, STX4, VAMP5, ERCC3, PPP2R5D, PAQR4, HMBS, DDX1, PARP3, MAB21L1, SRP68, RAPSN, FAM120A, TBX1, BMERB1, SP2, PXN, SLC4A11, HNRNPUL2, MAP2K7, CTU2, HOXA10, CARM1, RNF220,
TESK1, SH2B2, CDK11B, MAP2K2, PMVK, URM1, RAD23B, HOXA9, IFRD2, EMD, NSUN2, AVPR2, NAA10, ZBTB7A, ARPC5L, BCKDK, RPIA, INPP5K, RRS1, EIF3J, STEAP3, UBE2G2, PSMC5, POLR2J, BCS1L,
BABAM1, SSU72, CUEDC1, CTDNEP1, SSNA1, CISD3, DCTPP1, MYBBP1A, SARS2, DUS1L, RRAGA, C1orf216, GTPBP6, UBQLN4, C11orf68, INPP1, SIRT2, SGTA, TWNK, VAX2, REXO4, TSR2, BANF1, CPSF4, RP11-864I4.1,
PRDX6, TMEM150A, QDPR, POLR3GL, HRAS, HOXA3, UCP2, USP21, PFDN6, SNTB1, PARK7, MLX, ERAL1, ZDHHC5, TPRG1L, BCL7B, ULK3, COPS6, GTF3C6, CXXC5, EIF5A, TSPAN17, CIZ1, FHOD1, PSMF1,
TTC31, YWHAG, SUMO3, SETD1A, LSM10, GRK2, LTAP1, DPP9, ZNF703, BOP1, MYPOP, ATIC, C16orf86, MTSS2, YTHDF1, STK25, HOXA7, GCSH, GPATCH4, HOXD4, TAF15, VAMP2, ECHS1, MRPL37, CHRAC1,
FAM131B, RPA1, CHMP7, TMEM250, GLYR1, SZRD1, PSMD3, SLC35A4, POP7, VGLL2, TMEM177, CHRNB1, MRPL24, RP11-274B21.4, PYCR2, PTGES3, PYURF, CHMP6, CLPP, IQSEC2, ZNF524, MGLL, UBALD2, CCDC97, PKNOX2,
TTC9, PRPF19, DHPS, KLF14, PDE4A, MAP2K3, SMYD5, SRM, PMPCA, COL5A3, HECTD3, HOXA4, PRICKLE3, MSRB1, RAB7A, DECR2, OR2S1P, PDLIM7, NPRL3, CIAO1, ERI3, MRPS24, FARSB, NAA80, PAM16,
KPRP, TAFAZZIN, SLC25A28, VPS37C, MEPCE, FAM89B, LFNG, RP11-1018J11.1, FDFT1, NPEPL1, TSPAN33, UBE2A, DBNDD1, TTC4, KPTN, RTN2, SGCA, METTL13, RNPS1, ABTB1, HTRA3, SPATA2, HIRIP3, ABHD14B, COASY,
PPIL2, PPP1R7, ABCF1, TPCN1, OAZ1, THAP7, PEBP1, FUZ, UBL7, FASTK, TSR1, BUD23, CFAP298, CAMTA2, BRD9, ZNF784, COX6A2, IDH3G, HSPB2, CUEDC2, DNAJB6, AHSA1, RSAD1, FAM50B, TEX261,
HIF1AN, ANKRD52, ZFAND3, RP11-244F12.1, MRPL9, SCAMP3, ACE, RP11-1212A22.4, ADGRE5, TRIM3, USP39, LBX1, CHMP4B, ARAF, DUSP7, AHCYL1, EMC6, TMEM203, MAPRE3, RXRB, TWF2, TXN2, DAGLA, MFNG, RAC1,
RAB1B, CCDC92, TECR, HMGB3P7, LSP1, RP5-1028K7.3, ARX, SLX9, BCL2L12, DMTN, ASB12, SAC3D1, ZFYVE19, SDR39U1, CDH15, TCF15, DNTTIP1, CPTP, UBL3, NFIX, PTGDR2, ANKH, CDH4, TEAD4, DYNLL2
